Organism: Homo sapiens
Source: Enrichr library Reactome 2022
Set type: genes taking part in a curated pathway
Resource: https://reactome.org/download-data

Genes (60):
- TBL1XR1 (TBL1X/Y related 1)
- RBBP4 (RB binding protein 4, chromatin remodeling factor)
- ARID4B (AT-rich interaction domain 4B)
- HDAC2 (histone deacetylase 2)
- DPEP3 (dipeptidase 3)
- H2BC21 (H2B clustered histone 21)
- H2AC20 (H2A clustered histone 20)
- BRMS1L (BRMS1 like transcriptional repressor)
- H2AC11 (H2A clustered histone 11)
- H2AC4 (H2A clustered histone 4)
- MTA3 (metastasis associated 1 family member 3)
- H3C7 (H3 clustered histone 7)
- H2AC7 (H2A clustered histone 7)
- H2BC12 (H2B clustered histone 12)
- TBL1X (transducin beta like 1 X-linked)
- H2BC4 (H2B clustered histone 4)
- HMG20B (high mobility group 20B)
- HDAC10 (histone deacetylase 10)
- SAP30L (SAP30 like)
- NCOR1 (nuclear receptor corepressor 1)
- H2BC9 (H2B clustered histone 9)
- HDAC3 (histone deacetylase 3)
- H2AC6 (H2A clustered histone 6)
- KDM1A (lysine demethylase 1A)
- H3C13 (H3 clustered histone 13)
- MTA2 (metastasis associated 1 family member 2)
- REST (RE1 silencing transcription factor)
- H2BC15 (H2B clustered histone 15)
- H2BC11 (H2B clustered histone 11)
- H2AC12 (H2A clustered histone 12)
- H2AC1 (H2A clustered histone 1)
- GATAD2A (GATA zinc finger domain containing 2A)
- GATAD2B (GATA zinc finger domain containing 2B)
- H2AC19 (H2A clustered histone 19)
- H2BC14 (H2B clustered histone 14)
- HDAC1 (histone deacetylase 1)
- H2BC5 (H2B clustered histone 5)
- H4C15 (H4 clustered histone 15)
- CHD4 (chromodomain helicase DNA binding protein 4)
- H2AC21 (H2A clustered histone 21)
- H2BC26 (H2B clustered histone 26)
- H2BC17 (H2B clustered histone 17)
- H2AC14 (H2A clustered histone 14)
- SUDS3 (SIN3A corepressor complex component SDS3)
- ARID4A (AT-rich interaction domain 4A)
- GPS2 (G protein pathway suppressor 2)
- SAP18 (Sin3A associated protein 18)
- HDAC8 (histone deacetylase 8)
- RCOR1 (REST corepressor 1)
- SAP30 (Sin3A associated protein 30)
- H2BC3 (H2B clustered histone 3)
- H2AC25 (H2A clustered histone 25)
- H2BC1 (H2B clustered histone 1)
- H2BC13 (H2B clustered histone 13)
- H2BC18 (H2B clustered histone 18)
- RBBP7 (RB binding protein 7, chromatin remodeling factor)
- CHD3 (chromodomain helicase DNA binding protein 3)
- NCOR2 (nuclear receptor corepressor 2)
- MTA1 (metastasis associated 1)
- PHF21A (PHD finger protein 21A)

Set: HDACs Deacetylate Histones R-HSA-3214815
